Organism: Caenorhabditis elegans
Source: WormBase anatomy annotations

Genes expressed here (6):
- ceh-13 (Homeobox protein ceh-13): WBPaper00002941; WBPaper00003508
- egl-18 (Putative transcription factor egl-18): WBPaper00004833
- elt-6 (Transcription factor elt-6): WBPaper00004833
- hcp-3 (Histone H3-like centromeric protein hcp-3): uncertain, WBPaper00005281
- nhr-2 (Nuclear hormone receptor family member nhr-2): WBPaper00040986 | uncertain, WBPaper00002779
- ten-1 (EGF-like domain-containing protein;Teneurin-1;Tox-GHH domain-containing protein): WBPaper00025239

Genes expressed here: WBPaper00040986 (15):
sdz-38 aptf-4 tbx-11 F38C2.7 lsy-27 hmg-11 eor-1 ref-1 sdz-28 die-1 hnd-1 hlh-26 his-72 B0310.2 egl-27

Structure: ABplppp
embryonic cell
Identifier: WBbt:0006669
Parent terms: is a embryonic cell
